Organism: Homo sapiens
Source: miEAA, miRBase Seed family mature

microRNAs (1):
hsa-miR-3620-3p

microRNA set: CACCCUG
